Organism: Mus musculus
Source: Gene Ontology annotations
Aspect: biological process
Evidence codes: IMP mutant phenotype

Genes annotated directly (2):
- Pi4ka (phosphatidylinositol 4-kinase alpha): acts upstream of or within, IMP PMID:29874576
- Pmp22 (peripheral myelin protein 22): acts upstream of or within, IMP PMID:25429154

GO term: Schwann cell migration
The orderly movement of a Schwann cell from one site to another. A Schwann cell is a glial cell that ensheathes axons of neuron in the peripheral nervous system and is necessary for their maintenance and function.
Identifier: GO:0036135
Parent terms: is a glial cell migration
